Set: TG(20:3n6/22:6(4Z,7Z,10Z,13Z,16Z,19Z)/22:6(4Z,7Z,10Z,13Z,16Z,19Z))
Species: Homo sapiens
Database: Harmonizome dataset HMDB Metabolites of Enzymes
Link: http://www.hmdb.ca/metabolites/HMDB53999
Set type: metabolite
Association: protein-metabolite associations by manual literature curation
Measurement: association by literature curation

Genes (34):
SLC27A1, MGLL, CPT1B, LIPA, APOC3, APOA4, CETP, CPT2, PNLIPRP2, CD36, PNLIP, CES1, APOA5, DGAT1, CPT1A, PLB1, PNPLA4, PNPLA3, APOE, LIPG, MOGAT3, LPL, APOA1, PNLIPRP1, LIPF,
APOB, CEL, P4HB, LIPE, DGAT2, MOGAT1, MOGAT2, LIPC, MTTP
